# 15908663-Table1

Organism: Homo sapiens
Source: Harmonizome dataset GeneSigDB Published Gene Signatures
Set type: PubMedID
Association: gene-PubMedID associations by PubMedID of publication reporting gene signature
Measurement: association by data aggregation

Genes (40):
- FCGR2B (Fc gamma receptor IIb)
- SOX7 (SRY-box transcription factor 7)
- RAB35 (RAB35, member RAS oncogene family)
- SERINC1 (serine incorporator 1)
- SIVA1 (SIVA1 apoptosis inducing factor)
- NRG2 (neuregulin 2)
- SUCO (SUN domain containing ossification factor)
- PDCL (phosducin like)
- IFI6 (interferon alpha inducible protein 6)
- MRPL37 (mitochondrial ribosomal protein L37)
- VASH2 (vasohibin 2)
- TRA2B (transformer 2 beta homolog)
- SACS (sacsin molecular chaperone)
- STX7 (syntaxin 7)
- TNXB (tenascin XB)
- AXIN2 (axin 2)
- TNPO1 (transportin 1)
- INSM1 (INSM transcriptional repressor 1)
- HACD3 (3-hydroxyacyl-CoA dehydratase 3)
- RAMP1 (receptor activity modifying protein 1)
- DACT1 (dishevelled binding antagonist of beta catenin 1)
- LARS2 (leucyl-tRNA synthetase 2, mitochondrial)
- HCFC1 (host cell factor C1)
- ZNF20 (zinc finger protein 20)
- SEC62 (SEC62 preprotein translocation factor)
- ESYT2 (extended synaptotagmin 2)
- CDRT15P3 (CDRT15 pseudogene 3)
- CHORDC1 (cysteine and histidine rich domain containing 1)
- FBXO4 (F-box protein 4)
- SPP1 (secreted phosphoprotein 1)
- DNAJB9 (DnaJ heat shock protein family (Hsp40) member B9)
- WDR46 (WD repeat domain 46)
- FAM107A (family with sequence similarity 107 member A)
- RAB3C (RAB3C, member RAS oncogene family)
- CHI3L2 (chitinase 3 like 2)
- INSIG2 (insulin induced gene 2)
- TMX1 (thioredoxin related transmembrane protein 1)
- CLK2 (CDC like kinase 2)
- CREBRF (CREB3 regulatory factor)
- NPAT (nuclear protein, coactivator of histone transcription)

Study: PMID:15908663
Link: http://genesigdb.org/genesigdb/signaturedetail.jsp?signatureId=15908663-Table1
